Transcription factor: OTX2 (orthodenticle homeobox 2)
Species: Homo sapiens
Database: ChEA3 tissue library, adipose
Content: genes co-expressed with the factor in samples of this tissue

Co-expressed genes (300):
RP11-185O21.1, OR2Z1, OR4D7P, RP11-1109M24.15, E2F4P1, OR14I1, GPR101, MTND6P10, RP11-73B2.3, RP5-859I17.3, OR4C48P, VN1R33P, RIT2, OR5AP1P, LY6L, RP11-1217F2.17, OR56A3, MAGEB6, CTC-457E21.4, NMNAT1P3, VN1R66P, RP6-43L17.2, TAS2R7, KRTAP10-12, RPL5P20,
OR6U2P, OR2G3, KRT18P56, OR51G1, IGHV3OR16-7, OR52S1P, AC140725.8, OR4H6P, OR4K6P, OR4P4, RP11-419C19.3, PES1P1, KLHL1, OR7E66P, CHAT, PRAMEF7, OR4D2, OR4K17, CTD-2571E19.3, MTND1P35, VN1R38P, OR51A3P, RP5-884C9.3, RP11-536C10.13, OR11G1P,
OR6K3, OR4F1P, IGHV3-76, OR11K2P, RP11-498E11.2, IGHV3-79, OR4A50P, RP11-747H12.3, BX682235.1, XAGE1B, OR10H2, OR6Y1, RP11-541H12.1, RP11-698E18.1, GAMTP2, OR1A2, PIGPP3, PRAMEF8, KCNB2, GHC-1077H7.2, OR7E156P, ZNRF4, HTR3D, PRSS55, RP11-483E23.3,
OR4F4, RP11-247I13.6, OR51P1P, AC092578.1, RP11-189G24.2, NPM1P30, OR5F2P, MTCYBP12, CCNT2P1, RPL31P33, OR3A4P, OR52B1P, RP11-353J17.3, ZNF735, AC004074.4, SPATA16, MRGPRX1, CST4, RP11-521C20.1, CSN3, CH17-38B12.4, OR52E8, IGHV3-16, TUBB4BP6, RP11-281B1.2,
KRASP1, OBP2A, OR4N1P, OR8D1, SLC6A6P1, AC126365.1, OR13F1, PRR20A, PRR20B, PRR20D, PRR20E, VN1R64P, MRM3P1, OR4D8P, KRT125P, TPRX2, REXO1L12P, MTND5P7, DNAJA1P1, SGO1P2, OR10R3P, OR2T7, QTRT1P1, HMGB1P38, AL672296.1,
OR5J2, RP11-554D14.1, KLF2P1, AC007390.4, RP11-640M9.4, MTND1P24, RP11-219H23.2, RP11-795A2.3, AC007394.3, CTD-3187F8.12, ZNF101P1, RP11-166N6.1, AC016908.1, OR51V1, RP11-552E4.3, TRPC5, RP11-294C11.11, SALL4P2, OR51A4, RP11-344N17.15, RP11-633G11.1, PRAMEF27, MTND1P16, KIR2DP1, RP11-1081L13.5,
CYP4F27P, AP000435.3, OR5P1P, TUBAP1, CYLC1, OR5H6, IFNA10, VWC2L, RAB28P4, EI24P4, MRRFP1, RP11-567B20.2, ANTXRL, Z84721.4, CTA-369K23.1, OR6M2P, CDX4, ARL2BPP7, RP11-131O15.2, MTND6P15, MTCO3P29, OR8B6P, OR4A9P, LGALS13, BSPH1,
PSMC1P13, LARP7P3, AC004062.2, CTD-2613O8.1, OR8B4, HAUS6P2, MTND2P32, KLK9, MTND4P21, SFTPA3P, RP11-313C15.2, RP11-289E15.1, KCNK18, IL9RP4, PRAMEF31P, MTCO1P23, VENTXP2, RP11-432M8.8, PSMD12P1, TAAR5, ZPR1, OR2B11, MTCO2P1, PGAM1P12, OR5J1P,
NF1P4, OR4A44P, RP11-325K19.3, HNRNPA3P10, RP11-344N17.6, HLA-DPA2, OR6B3, IGHV3-52, DBX1, ZNF725P, PRAMEF4, RP11-692E14.1, MED6P1, PRAMEF18, RP1-172B20.6, OR2T1, OR4D5, CYP21A2, NBPF21P, RP11-74M13.6, GUSBP12, RP11-167P22.5, RPL5P21, OR10J6P, RP11-583F24.4,
MRPL48P1, RP11-618I10.2, RP11-335F8.2, GAPDHP56, GLT6D1, KLF8P1, CTD-3051L14.13, GOLGA6L6, OR51F3P, MED15P8, FAM231C, OR5I1, MTCYBP5, PCDHGC4, FTLP4, H2AC3P, AP000647.3, SLC7A15P, MTND2P7, KIR3DP1, PRAMEF10, RP11-434D2.8, RP11-642D6.1, AF013593.1, MYCLP1,
IGHV3OR16-6, OR5G4P, FSCN3, CNOT4P1, OR4K13, FAM231A, OR8U3, WASF1P1, MTND6P17, LL0XNC01-177E8.2, KIR3DL3, AC013467.1, OR2G1P, AF146191.8, RP13-157F18.2, OR51F5P, VN2R3P, U66059.29, PRPS1L1, VN1R32P, RP3-389A20.2, ALPG, POTED, CDC27P3, RPL12P45,
OR7A11P, OR10K1, RP11-432I13.6, RP4-801G22.2, PIGCP2, RP11-1396O13.13, HTR4, RP11-707M1.9, CTB-10G5.1, RP11-89M20.1, OR8F1P, RP11-311D14.1, CAPNS1P1, RP11-72M10.5, RP11-536C10.14, RP11-702L6.1, POU5F1P2, RP11-186O14.7, SUN5, GJA10, MTND4P3, FGF23, FOXD4L6, RP11-435I10.3, MTCO1P43
